# Myotubular (Centronuclear) Myopathy

Organism: Homo sapiens
Source: Harmonizome dataset DisGeNET Gene-Disease Associations
Set type: disease
Association: gene-disease associations curated from genetic association studies
Measurement: genetic association by data aggregation from genome-wide association and other genetic association studies

Genes (10):
- B3GNT1
- CHKB (choline kinase beta)
- FKRP (fukutin related protein)
- FKTN (fukutin)
- ITGA7 (integrin subunit alpha 7)
- LARGE1 (LARGE xylosyl- and glucuronyltransferase 1)
- LMNA (lamin A/C)
- MTM1 (myotubularin 1)
- POMGNT1 (protein O-linked mannose N-acetylglucosaminyltransferase 1 (beta 1,2-))
- POMT1 (protein O-mannosyltransferase 1)

Link: https://www.disgenet.org/browser/0/1/0/C2875316
